Compound: PMID28766366-Compound-Scheme25-2
Species: Homo sapiens
Database: Probes & Drugs

Targets (10):
- CDK5 (cyclin dependent kinase 5): biochemical pActivity 6.36
- CDK5R1 (cyclin dependent kinase 5 regulatory subunit 1): biochemical pActivity 6.36
- CLK1 (CDC like kinase 1): biochemical pActivity 7.64
- CLK2 (CDC like kinase 2): biochemical pActivity 7.1
- CLK3 (CDC like kinase 3): biochemical pActivity 6.72
- CLK4 (CDC like kinase 4): biochemical pActivity 7.48
- DYRK1A (dual specificity tyrosine phosphorylation regulated kinase 1A): biochemical pActivity 7.6
- DYRK1B (dual specificity tyrosine phosphorylation regulated kinase 1B): biochemical pActivity 7.47
- GSK3-BETA: biochemical pActivity 6.17
- GSK3A (glycogen synthase kinase 3 alpha): biochemical pActivity 6.17
